# U2 snRNP (GO:0005686)

Organism: Homo sapiens
Source: miEAA, GO Annotations indirect mature

microRNAs (535):
hsa-miR-106b-5p, hsa-miR-1910-3p, hsa-miR-367-5p, hsa-miR-182-5p, hsa-miR-650, hsa-miR-202-5p, hsa-miR-34a-5p, hsa-miR-4793-3p, hsa-miR-4681, hsa-miR-6830-5p, hsa-miR-6742-3p, hsa-miR-646, hsa-miR-301b-3p, hsa-miR-367-3p, hsa-miR-2053, hsa-miR-193b-3p, hsa-miR-520c-3p, hsa-miR-6838-5p, hsa-miR-6736-5p, hsa-miR-4447, hsa-miR-7159-3p, hsa-miR-8069, hsa-miR-6771-5p, hsa-miR-576-3p, hsa-miR-4456,
hsa-miR-4685-5p, hsa-miR-3155a, hsa-miR-6867-5p, hsa-miR-301a-3p, hsa-miR-3184-5p, hsa-miR-130b-3p, hsa-miR-34c-5p, hsa-miR-23a-5p, hsa-miR-1262, hsa-miR-450b-5p, hsa-miR-1266-5p, hsa-miR-520d-5p, hsa-miR-520b-3p, hsa-miR-6747-3p, hsa-miR-642b-3p, hsa-miR-99a-5p, hsa-miR-5703, hsa-miR-3122, hsa-miR-4726-3p, hsa-miR-504-5p, hsa-miR-451b, hsa-miR-450a-5p, hsa-miR-661, hsa-miR-302e, hsa-miR-1238-5p,
hsa-miR-4518, hsa-miR-373-3p, hsa-miR-8055, hsa-miR-3689b-3p, hsa-miR-4428, hsa-miR-4743-5p, hsa-miR-526b-3p, hsa-miR-548q, hsa-miR-660-3p, hsa-miR-4537, hsa-miR-1295b-5p, hsa-miR-4776-3p, hsa-miR-6811-5p, hsa-miR-7977, hsa-miR-524-5p, hsa-miR-3189-3p, hsa-miR-3194-3p, hsa-miR-1185-1-3p, hsa-miR-4772-3p, hsa-miR-4524a-5p, hsa-miR-374a-5p, hsa-miR-548c-3p, hsa-miR-130a-3p, hsa-miR-4768-3p, hsa-miR-876-3p,
hsa-miR-4643, hsa-miR-4638-5p, hsa-miR-558, hsa-miR-183-5p, hsa-miR-342-3p, hsa-miR-548e-5p, hsa-miR-379-5p, hsa-miR-5589-5p, hsa-miR-1912-3p, hsa-miR-6864-3p, hsa-miR-3130-5p, hsa-miR-4668-3p, hsa-miR-3922-3p, hsa-miR-4722-5p, hsa-miR-302a-5p, hsa-miR-6833-5p, hsa-miR-4639-5p, hsa-miR-4295, hsa-miR-3199, hsa-miR-1205, hsa-miR-6836-3p, hsa-miR-6808-5p, hsa-miR-32-5p, hsa-miR-4650-5p, hsa-miR-503-5p,
hsa-miR-6736-3p, hsa-miR-4759, hsa-miR-4472, hsa-miR-508-5p, hsa-miR-375-3p, hsa-miR-4524b-3p, hsa-miR-6807-5p, hsa-miR-3153, hsa-miR-4429, hsa-miR-215-5p, hsa-miR-25-3p, hsa-miR-877-3p, hsa-miR-939-3p, hsa-miR-545-3p, hsa-miR-4284, hsa-miR-627-3p, hsa-miR-612, hsa-miR-4470, hsa-miR-509-3-5p, hsa-miR-548aj-5p, hsa-miR-495-5p, hsa-miR-5001-3p, hsa-miR-106a-3p, hsa-miR-3120-3p, hsa-miR-6799-5p,
hsa-miR-19b-2-5p, hsa-miR-6849-3p, hsa-miR-6501-5p, hsa-miR-3155b, hsa-miR-4482-5p, hsa-miR-383-3p, hsa-miR-4786-5p, hsa-miR-6739-5p, hsa-miR-4758-5p, hsa-miR-4481, hsa-miR-6890-3p, hsa-miR-654-5p, hsa-miR-7847-3p, hsa-miR-4718, hsa-miR-130b-5p, hsa-miR-5089-5p, hsa-miR-1281, hsa-miR-643, hsa-miR-744-5p, hsa-miR-6733-5p, hsa-miR-192-5p, hsa-miR-320b, hsa-miR-1304-3p, hsa-miR-30c-1-3p, hsa-miR-1827,
hsa-miR-4516, hsa-miR-512-3p, hsa-miR-6513-5p, hsa-miR-548n, hsa-miR-20a-5p, hsa-miR-502-3p, hsa-miR-93-5p, hsa-miR-3187-3p, hsa-miR-6791-3p, hsa-miR-450a-1-3p, hsa-miR-6731-5p, hsa-miR-3187-5p, hsa-miR-6756-5p, hsa-miR-1295b-3p, hsa-miR-5698, hsa-miR-7703, hsa-miR-6721-5p, hsa-miR-4665-5p, hsa-miR-503-3p, hsa-miR-6783-3p, hsa-miR-15b-5p, hsa-miR-30a-5p, hsa-miR-5590-5p, hsa-miR-6856-5p, hsa-miR-4651,
hsa-miR-6124, hsa-miR-376a-3p, hsa-miR-504-3p, hsa-miR-943, hsa-miR-5583-3p, hsa-miR-4665-3p, hsa-miR-3680-3p, hsa-miR-4540, hsa-miR-6809-3p, hsa-miR-6774-5p, hsa-miR-218-5p, hsa-miR-6837-5p, hsa-miR-302a-3p, hsa-miR-424-5p, hsa-miR-323a-5p, hsa-miR-2276-3p, hsa-miR-3529-5p, hsa-miR-1911-3p, hsa-let-7f-2-3p, hsa-miR-7113-5p, hsa-miR-4649-3p, hsa-miR-100-5p, hsa-miR-4455, hsa-miR-3612, hsa-miR-6832-3p,
hsa-miR-4723-5p, hsa-miR-6089, hsa-miR-1276, hsa-miR-3135b, hsa-miR-6860, hsa-miR-3911, hsa-miR-411-5p, hsa-miR-6823-5p, hsa-miR-330-3p, hsa-miR-6815-5p, hsa-miR-204-3p, hsa-miR-4261, hsa-miR-8064, hsa-miR-6769b-5p, hsa-miR-6785-5p, hsa-miR-4653-3p, hsa-miR-6766-5p, hsa-miR-642a-3p, hsa-miR-4649-5p, hsa-miR-222-3p, hsa-miR-497-5p, hsa-miR-4423-5p, hsa-miR-6865-5p, hsa-let-7b-5p, hsa-miR-6512-3p,
hsa-miR-6783-5p, hsa-miR-19a-3p, hsa-miR-4676-5p, hsa-miR-5704, hsa-miR-4252, hsa-miR-6878-5p, hsa-miR-490-3p, hsa-miR-376b-3p, hsa-miR-196a-5p, hsa-miR-3162-3p, hsa-miR-4731-5p, hsa-miR-302c-3p, hsa-miR-20b-3p, hsa-miR-541-3p, hsa-miR-6789-3p, hsa-miR-320d, hsa-miR-196a-3p, hsa-miR-4701-3p, hsa-miR-3907, hsa-miR-615-3p, hsa-miR-493-5p, hsa-miR-32-3p, hsa-miR-7114-5p, hsa-miR-485-5p, hsa-miR-3689c,
hsa-miR-1343-3p, hsa-miR-15a-5p, hsa-miR-4524b-5p, hsa-miR-608, hsa-miR-501-3p, hsa-miR-6734-5p, hsa-miR-3672, hsa-miR-8080, hsa-miR-1285-3p, hsa-miR-30a-3p, hsa-miR-431-5p, hsa-miR-6758-5p, hsa-miR-4661-5p, hsa-let-7g-3p, hsa-miR-302d-3p, hsa-miR-627-5p, hsa-miR-5590-3p, hsa-miR-4433a-3p, hsa-miR-4452, hsa-miR-2861, hsa-miR-6788-5p, hsa-miR-1277-5p, hsa-miR-382-5p, hsa-miR-423-5p, hsa-miR-887-5p,
hsa-miR-4747-5p, hsa-miR-619-5p, hsa-miR-6838-3p, hsa-miR-5692a, hsa-miR-195-5p, hsa-miR-579-3p, hsa-miR-5186, hsa-miR-3674, hsa-miR-5189-5p, hsa-miR-664b-3p, hsa-miR-6499-3p, hsa-miR-924, hsa-miR-103a-3p, hsa-miR-6782-5p, hsa-miR-4432, hsa-miR-520e-3p, hsa-miR-92a-3p, hsa-miR-127-5p, hsa-miR-331-3p, hsa-miR-4717-5p, hsa-miR-21-5p, hsa-miR-330-5p, hsa-miR-3929, hsa-miR-6746-5p, hsa-miR-3666,
hsa-miR-766-5p, hsa-miR-520a-3p, hsa-miR-940, hsa-miR-124-3p, hsa-miR-4430, hsa-miR-766-3p, hsa-miR-183-3p, hsa-miR-4999-5p, hsa-miR-98-5p, hsa-miR-4485-5p, hsa-miR-6893-5p, hsa-miR-4699-3p, hsa-miR-6734-3p, hsa-miR-15a-3p, hsa-miR-320a-3p, hsa-miR-4529-5p, hsa-miR-194-3p, hsa-miR-520g-3p, hsa-miR-921, hsa-miR-3176, hsa-miR-1468-3p, hsa-miR-649, hsa-miR-593-3p, hsa-miR-1275, hsa-miR-19b-3p,
hsa-miR-4659a-5p, hsa-miR-186-3p, hsa-miR-6780a-5p, hsa-miR-4738-3p, hsa-miR-4330, hsa-miR-5692b, hsa-miR-410-3p, hsa-miR-4478, hsa-let-7c-5p, hsa-miR-5692c, hsa-miR-10a-5p, hsa-miR-557, hsa-miR-296-3p, hsa-miR-4789-3p, hsa-miR-5010-5p, hsa-miR-4738-5p, hsa-miR-802, hsa-miR-1285-5p, hsa-miR-23b-5p, hsa-miR-4522, hsa-miR-664a-3p, hsa-miR-190a-3p, hsa-miR-5194, hsa-miR-6778-3p, hsa-miR-4318,
hsa-miR-4457, hsa-miR-489-3p, hsa-miR-337-3p, hsa-miR-8085, hsa-miR-30c-2-3p, hsa-miR-4696, hsa-miR-6506-5p, hsa-miR-449a, hsa-miR-4767, hsa-miR-5693, hsa-miR-548p, hsa-miR-625-5p, hsa-miR-125b-5p, hsa-miR-5696, hsa-let-7a-5p, hsa-miR-424-3p, hsa-miR-324-5p, hsa-miR-377-5p, hsa-miR-454-3p, hsa-miR-4297, hsa-miR-137-3p, hsa-miR-1185-2-3p, hsa-miR-4722-3p, hsa-miR-4418, hsa-miR-5571-5p,
hsa-let-7a-2-3p, hsa-miR-1206, hsa-miR-365b-5p, hsa-miR-518c-5p, hsa-miR-302b-3p, hsa-miR-4753-3p, hsa-miR-365a-5p, hsa-miR-4789-5p, hsa-miR-548as-3p, hsa-miR-4434, hsa-miR-6727-3p, hsa-miR-3926, hsa-miR-372-3p, hsa-miR-93-3p, hsa-miR-1908-3p, hsa-miR-19b-1-5p, hsa-miR-449b-5p, hsa-miR-6870-5p, hsa-miR-8052, hsa-miR-3190-5p, hsa-miR-652-3p, hsa-miR-6511a-5p, hsa-miR-4482-3p, hsa-miR-7111-5p, hsa-miR-548g-5p,
hsa-miR-575, hsa-miR-320c, hsa-miR-2052, hsa-miR-4267, hsa-miR-5011-5p, hsa-miR-106a-5p, hsa-miR-520h, hsa-miR-520d-3p, hsa-miR-452-3p, hsa-miR-548f-5p, hsa-miR-1976, hsa-miR-548au-3p, hsa-miR-30b-3p, hsa-miR-324-3p, hsa-miR-6741-3p, hsa-miR-3190-3p, hsa-miR-6764-3p, hsa-miR-5691, hsa-miR-6735-3p, hsa-miR-148b-3p, hsa-miR-4487, hsa-miR-6729-5p, hsa-miR-6829-3p, hsa-miR-6086, hsa-miR-24-3p,
hsa-miR-548x-5p, hsa-miR-1972, hsa-miR-509-5p, hsa-miR-3652, hsa-miR-1273h-5p, hsa-miR-3160-3p, hsa-miR-6884-5p, hsa-miR-92b-3p, hsa-miR-3148, hsa-miR-18a-3p, hsa-miR-16-5p, hsa-miR-539-5p, hsa-miR-6852-5p, hsa-miR-7106-5p, hsa-miR-4668-5p, hsa-miR-6077, hsa-miR-1537-5p, hsa-miR-454-5p, hsa-miR-3714, hsa-miR-3192-5p, hsa-miR-4525, hsa-miR-6511b-5p, hsa-miR-6749-5p, hsa-miR-221-3p, hsa-miR-498-5p,
hsa-miR-507, hsa-miR-325, hsa-miR-4680-5p, hsa-miR-1307-3p, hsa-miR-484, hsa-miR-500b-3p, hsa-miR-551b-5p, hsa-miR-3664-3p, hsa-miR-149-3p, hsa-miR-20b-5p, hsa-miR-129-5p, hsa-miR-4740-3p, hsa-miR-548aw, hsa-miR-138-2-3p, hsa-miR-4294, hsa-miR-193a-3p, hsa-miR-6883-3p, hsa-miR-3165, hsa-miR-4766-5p, hsa-miR-6769a-5p, hsa-miR-4257, hsa-miR-5196-5p, hsa-miR-340-5p, hsa-miR-7160-5p, hsa-miR-6720-5p,
hsa-miR-6779-5p, hsa-let-7d-3p, hsa-miR-1914-3p, hsa-miR-4663, hsa-miR-8485, hsa-miR-149-5p, hsa-miR-19a-5p, hsa-miR-3913-5p, hsa-miR-4728-5p, hsa-miR-744-3p, hsa-miR-548s, hsa-miR-3191-5p, hsa-miR-4745-5p, hsa-miR-577, hsa-miR-4659b-5p, hsa-miR-455-3p, hsa-miR-4314, hsa-miR-6738-5p, hsa-miR-6805-3p, hsa-miR-1267, hsa-miR-1306-5p, hsa-miR-6883-5p, hsa-miR-6824-3p, hsa-miR-519d-3p, hsa-miR-1247-3p,
hsa-miR-4531, hsa-miR-326, hsa-miR-4736, hsa-miR-345-5p, hsa-miR-4646-5p, hsa-miR-500a-5p, hsa-miR-3689a-3p, hsa-miR-363-3p, hsa-miR-6074, hsa-miR-500a-3p, hsa-miR-4486, hsa-miR-122-5p, hsa-miR-3130-3p, hsa-miR-6888-5p, hsa-miR-3174, hsa-miR-5581-5p, hsa-miR-665, hsa-miR-4422, hsa-miR-4632-3p, hsa-miR-3665, hsa-miR-2467-3p, hsa-miR-26b-5p, hsa-miR-6516-5p, hsa-miR-6856-3p, hsa-miR-3650,
hsa-miR-6753-5p, hsa-miR-17-5p, hsa-miR-142-5p, hsa-miR-374b-5p, hsa-miR-1260b, hsa-miR-6787-3p, hsa-miR-423-3p, hsa-miR-3613-3p, hsa-let-7f-5p, hsa-miR-6858-3p
